# positive regulation of intestinal cholesterol absorption

Organism: Macaca mulatta
Source: Gene Ontology annotations
Aspect: biological process
Evidence codes: IEA electronic annotation

Any process that activates or increases the frequency, rate or extent of uptake of cholesterol into the blood by absorption from the intestine.

Genes annotated directly (3):
- ENPP7 (ectonucleotide pyrophosphatase/phosphodiesterase 7): involved in, IEA
- LPCAT3 (lysophosphatidylcholine acyltransferase 3): involved in, IEA
- SOAT2 (sterol O-acyltransferase 2): involved in, IEA

Identifier: GO:0045797
Synonyms: up regulation of cholesterol absorption; up-regulation of cholesterol absorption; upregulation of cholesterol absorption
Parent terms: is a regulation of intestinal cholesterol absorption; is a positive regulation of intestinal lipid absorption
Regulates: positively regulates intestinal cholesterol absorption
